microRNA set: cytokine binding
Species: Homo sapiens
Database: miEAA, miRPathDB GO Molecular function mature

microRNAs (1):
hsa-miR-22-3p
